Organism: Rattus norvegicus
Source: Alliance of Genome Resources disease annotations
Evidence codes: IEA electronic annotation

Associated genes (1):
- Cfh (complement factor H): implicated via orthology, IEA based on CFH (Hsa); IEA based on Cfh (Mmu)

Disease: age related macular degeneration 4
An age related macular degeneration conferred by variation in the CFH gene on chromosome 1q31.
Identifier: DOID:0110017
Synonyms: ARMD4
Parent terms: is a age related macular degeneration
